Disease: Supraventricular Tachycardia
Species: Rattus norvegicus
Database: Rat Genome Database disease ontology annotations
Description: A generic expression for any tachycardia that originates above the BUNDLE OF HIS.
Identifier: DOID:9000006
Synonyms: Supraventricular Tachycardias
Parent terms: is a Tachycardia
Child terms with annotated genes: Sinus Tachycardia (2)
Evidence codes: ISO sequence orthology

Genes annotated directly (11):
- Cacna1d (calcium voltage-gated channel subunit alpha1 D): ISO from CTD PMID:26831068
- Hace1 (HECT domain and ankyrin repeat containing, E3 ubiquitin protein ligase 1): ISO from ClinVar PMID:25741868
- Jph2 (junctophilin 2): ISO from ClinVar PMID:22584458
- Kcnj2 (potassium inwardly-rectifying channel, subfamily J, member 2): ISO from ClinVar PMID:16217063
- Mybpc3 (myosin binding protein C3): ISO from ClinVar PMID:25741868
- Myh7 (myosin heavy chain 7): ISO from ClinVar PMID:11196015
- Myo15a (myosin XVA): ISO from ClinVar PMID:15654330
- Nav2 (neuron navigator 2): ISO from ClinVar PMID:25741868
- Ptpn11 (protein tyrosine phosphatase, non-receptor type 11): ISO from ClinVar PMID:11992261
- Setd5 (SET domain containing 5): ISO from ClinVar PMID:25741868
- Ttn (titin): ISO from ClinVar PMID:23396983

Further genes annotated to more specific terms (2):
Cyp1a1 Gcg
